Organism: Rattus norvegicus
Source: Gene Ontology annotations
Aspect: cellular component
Evidence codes: IEA electronic annotation; ISO sequence orthology

Genes annotated directly: part of, IEA; ISO (5):
Adgra2, Dvl1, Lrp6, Lrrk2, Reck

Genes annotated directly: part of, ISO (5):
Axin1, Ctnnb1, Dvl3, Gsk3b, Mamdc4

GO term: Wnt signalosome
A multiprotein protein complex containing membrane-localized Wnt receptors and cytosolic protein complexes, which is capable of transmitting the Wnt signal. Contains at least a Wnt protein, LRP5 or LRP6, a member of the Frizzled (Fz) family, Axin and and a Dishevelled (DVL) protein.
Identifier: GO:1990909
Synonyms: LRP5/6 signalosome; Wnt signalosome complex; Wnt-LRP5/6 signalosome
Parent terms: is a protein-containing complex
